1-phosphatidyl-1D-myo-inositol 3,5-bisphosphate metabolic process
Bos taurus, Gene Ontology annotations

The chemical reactions and pathways involving 1-phosphatidyl-1D-myo-inositol 3,5-bisphosphate.

Identifier: GO:1903100
Synonyms: 1-phosphatidyl-1D-myo-inositol 3,5-bisphosphate metabolism
Parent terms: is a glycerophospholipid metabolic process
Aspect: biological process
Evidence codes: IEA electronic annotation

Genes annotated directly (2):
- FIG4 (FIG4 phosphoinositide 5-phosphatase): involved in, IEA
- PIKFYVE (phosphoinositide kinase, FYVE-type zinc finger containing): involved in, IEA
